# plus-end specific microtubule depolymerization

Organism: Homo sapiens
Source: Gene Ontology annotations
Aspect: biological process
Evidence codes: IEA electronic annotation; ISS sequence or structural similarity

The removal of tubulin heterodimers from the plus end of a microtubule.

Genes annotated directly (1):
- KIF19 (kinesin family member 19): involved in, ISS; IEA

Identifier: GO:0070462
Parent terms: is a microtubule depolymerization
